ZNF586 (zinc finger protein 586)
Homo sapiens, ChEA3 tissue library, lung

Content: genes co-expressed with the factor in samples of this tissue

Co-expressed genes (300):
ST7L, EXOSC3, H4C3, RBM15, RP11-109L13.5, NOP58, RBM14-RBM4, H2BC7, RRP7BP, PHF20, AC145212.1, H4C16, DAP3, RP11-474G23.1, H2BC15, DDX12P, ADGRF3, H2AC10P, PITX3, CCDC142, AF131216.1, PTCD3, RP11-475E11.9, WDR70, AURKB,
EMG1, AC005307.3, PHOSPHO2, CTD-2139B15.1, RP11-49P4.7, RPS6KB2, AC141586.5, OR10AE3P, LNP1, PMS2P1, WDR4, CTB-60B18.22, RTEL1, BOLA2P1, RP11-77K12.1, RP11-33B1.1, PMS2P4, ITFG2, RP5-862P8.3, TEKT4P2, TROAP, CALR3, H4C8, ATXN7L2, PRPF18,
KIF4B, AC006538.4, RCC1, METTL1, KCTD13, ARMH4, H2BC13, RP1-34B20.21, GPHN, RBM39, DAMA-236L13.20, AC006486.9, KHDC4, MNAT1, MAGOHB, DNAAF19, AC104532.2, CT62, RMND1, RNGTT, PIBF1, FAM117A, CDCA3, ZNF767P, RP11-302M6.4,
OR8B9P, KLF2P3, MAP3K14, CTD-2583A14.10, H2AC3P, UNCX, H4C5, ABCC11, VAX2, ZNRF2P3, CTD-2006C1.13, ZCCHC7, HCG4P5, DUSP11, USP39, MECR, WRAP53, H2BC8, CTB-14A14.2, LRPPRC, DHX37, C19orf81, C12orf57, MATN1, ACAD9,
PMS2P2, HNRNPLL, GBX2, C2orf69, TRMT11, PPAN, GARIN5A, H3C8, TAF13, H2AC11, RBM19, CROCCP2, TCHH, RP1-169K13.3, AC004987.10, PDSS1, RP11-140C5.3, ZNF786, DDX27, SACK1D, RNF216, ST20-MTHFS, PANK4, HAPLN2, VSIG8,
CEP128, HJURP, PMF1-BGLAP, SRBD1, NPHP3-ACAD11, NOP2, TMEM217, C5orf34, UFSP1, CTC-487M23.8, CAMKMT, RP11-540D14.8, NSUN6, SRSF10, POLR1E, ZC3H11B, RP11-262H14.5, RP11-977G19.10, TOE1, PRPF38B, CHTF18, CGAS, UBE2C, CEP83, KCNK15,
AC018712.2, MRPS30, AJM1, GJB7, SEMA4D, FLAD1, RP11-196G11.1, IFT80, TAF2, CCR10, CNOT4, NUP35, TPTE2P5, H2BC4, SRSF2, TGIF1, C14orf119, RAD51AP1, CCDC137, CRH, CH17-270A2.2, L3HYPDH, CLNS1A, NUP43, ANGPTL6,
FANCA, XXBAC-BPG246D15.9, PUS7, FAM86HP, IGHMBP2, THUMPD2, PMS2, CTD-3105H18.16, ID3, ANKRD39, ZBTB35, RP11-1021N1.1, HOXD11, RP11-96L14.8, ALKBH1, BORCS5, TIGAR, C2orf42, PEX14, BRME1, TRMT10C, CTPS1, PUS1, SYCP2L, RRM2,
NDUFC2-KCTD14, FIGNL2, RP3-449O17.1, ZNF852, SPAG4, HIGD2B, RIOK1, ARHGEF39, TATDN1, KATNA1, CPNE1, TAF12, RP11-446E24.4, PSMD1, DNAAF2, SNRNP27, RP11-195F19.5, AFG2A, CTC-512J12.6, H2BC18, DGUOK, RP11-613H2.3, TPM3, SLC4A7, H3C10,
ZBED8L, RP1-313L4.4, TSACC, MEOX1, SLC7A5P1, RP11-849H4.2, GDF9, GOSR2, AC027612.6, NUP88, MYBBP1A, RP11-209A2.1, CKS1B, CTNNBL1, ACYP1, PAXX, WT1, GAPDH, TFPI2, THADA, RFC5, SINHCAF, ALG8, ACTR3B, RP11-22B23.1,
CLPB, NAGS, SNRPG, FBXO47, DNAJC2, ZNF123P, MITD1, PPIH, PAX3, PMS2P3, DNAH14, RAD1, FANCB, RHNO1, IGF2BP3, ZNF594, ARL14, SPMAP2L, PPAT, TRAIP, SAP30BP, CIP2A, DNAJC11, EED, GLMN,
NOL10, COX5B, DDN, FAHD2A, DUSP28, RNASEH1, TRMT61B, SRRM1, RFC3, TAF1B, RP11-371E8.4, CD58, DDX20, RP11-934B9.3, CDCA2, SSBP1, NOTCH2NLA, ULK4, CROCCP4, DDX31, SLC45A1, TOMM5, EZH2, SDHAF4, HELLS
